REC8 (Saccharomyces cerevisiae): relations recorded in curated interaction databases

REC8 interacts with CDC20 (BioGRID) [PMID 12663816]; CDC7 (BioGRID) [PMID 20230747]; DMC1 (BioGRID) [PMID 20230747]; LSM12 (IntAct/BioGRID) [PMID 16554755]; OCA5 (IntAct) [PMID 16554755]; SMC3 (BioGRID) [PMID 12654244, 20230747]; SPO11 (BioGRID) [PMID 19439448]; SRP54 (BioGRID) [PMID 21765803].
REC8 is in a complex with SMC3 (IntAct) [PMID 14681455, 26258962].